pyrithione
Homo sapiens, Harmonizome dataset CTD Gene-Chemical Interactions

Link: http://ctdbase.org/detail.go?type=chem&acc=C008704
Set type: chemical
Association: gene-chemical associations by manual literature curation
Measurement: association by literature curation

Genes (12):
- AKT1 (AKT serine/threonine kinase 1)
- CD14 (CD14 molecule)
- CSNK2A1 (casein kinase 2 alpha 1)
- CTNNB1 (catenin beta 1)
- GSK3B (glycogen synthase kinase 3 beta)
- HGF (hepatocyte growth factor)
- ITGAM (integrin subunit alpha M)
- MAPK1 (mitogen-activated protein kinase 1)
- MAPK3 (mitogen-activated protein kinase 3)
- MAPT (microtubule associated protein tau)
- PTPN1 (protein tyrosine phosphatase non-receptor type 1)
- SLC39A7 (solute carrier family 39 member 7)
